Gene set: PHGDH
Species: Homo sapiens
Database: Harmonizome dataset Pathway Commons Protein-Protein Interactions
Description: phosphoglycerate dehydrogenase. This gene encodes the enzyme which is involved in the early steps of L-serine synthesis in animal cells. L-serine is required for D-serine and other amino acid synthesis. The enzyme requires NAD/NADH as a cofactor and forms homotetramers for activity. Mutations in this gene have been found in a family with congenital microcephaly, psychomotor retardation and other symptoms. Multiple alternatively spliced transcript variants have been found, however the full-length nature of most are not known. [provided by RefSeq, Aug 2011] (NCBI Entrez Gene Database, 26227)
Link: http://www.ncbi.nlm.nih.gov/gene/26227
Set type: interacting protein
Association: protein-protein associations from low-throughput or high-throughput protein-protein interaction data
Measurement: association by data aggregation

Genes (2351):
HERC2, GRK3, FKBP8, ILK, PTBP2, DDB1, EXOSC2, UQCRC1, CPSF1, FAM162A, KRT24, HAT1, SYNJ2BP, MED9, ANXA8, FLNA, TLN2, U2AF1, PRRC2C, DDX17, PDRG1, EPS15, MAIP1, MMS19, BAG4,
PBRM1, MRPS14, COPS6, CTPS2, KLHL12, ANAPC2, CHD7, MRPS23, NHP2, ATP5F1C, MARS1, PCF11, SYNPO, DSG1, SRP72, MVB12A, C11orf58, BLVRB, H2AC1, ATP6V1C1, SCP2, BCAS2, SART3, AIMP1, COXFA4,
ROM1, CLASP1, DYNLL1, MAP1LC3A, PRR4, TOMM22, BAZ1A, FAU, PTER, SCRIB, UBA1, ZNF326, AP2S1, EIF5, CCNB1, FUBP1, SHC1, HBZ, SUB1, SLC25A6, LMAN2, RPL17, VRK1, INPPL1, PYCR1,
GATAD2B, IMMT, TUBA1A, TRIM55, BCL7C, HADHB, FTSJ3, PA2G4, SFPQ, NUP214, PPIH, IARS1, BUB1B, SARS1, KIF5A, FARSB, PLCB3, NDC80, KPNA1, FUBP3, PKLR, MYO1F, PRKACA, ARF6, CPAP,
USP48, EHMT1, PIGS, PPP2R2B, RPL10A, ENO2, SMARCC1, ABAT, CD46, ASS1, ETV6, RPL7A, EIF2D, AKAP8, DSP, KRT8, KRT76, MAPK13, TIA1, HNRNPUL1, KDM1A, INTS3, COPB2, NARS1, RDX,
RAB5B, PITPNB, FNIP1, ATAD3C, COG1, TM9SF4, EIF2S3, ST13, MRPL19, RAC1, SNX5, MED14, SNX1, ARHGEF2, SCO2, CCDC47, WDR48, RPS6KA2, SF3A1, POF1B, POLR2B, WDTC1, LMAN1, ARHGEF7, TPT1,
MAP4, SPTBN2, LIMS1, SRSF4, H2BC9, RPAP3, HEATR3, AIFM1, TARS2, RAD50, SAMHD1, PCMT1, NOP58, HSDL2, ATXN10, TUBA4A, ATP2B1, MTREX, RPL14, COG6, BRD8, PARVA, POFUT2, RO60, DCAF1,
PPP6R3, ZMPSTE24, AIP, REPS1, GTF3C5, KPNB1, CDKN2AIP, MRPL13, LRRFIP2, HBE1, EEF1E1, TUBB1, PPIB, CRKL, DARS1, PLS1, RBM28, KRT9, TRIP13, S100A16, ERAP1, YEATS4, HSPH1, TF, PSMD7,
GSTM3, ATAD1, SMC4, KRT18, IGF2BP1, INTS1, CAPN2, STT3A, CBR3, PPIA, SHMT2, TGM2, DIAPH1, ACOX1, GPN1, VPS33A, HSPB1, CLNS1A, RPL30, NDUFAF3, SPEN, SRSF6, DCAF6, DDA1, EEF2,
NACC1, STAT1, SNRPG, SNRPE, BID, FKBP1A, C3, NCOA5, CCM2L, WASHC5, WDR45B, VDAC1, NEXN, CPSF4, HLTF, PSMC3, RPS26, EXOC5, LSM2, EIF5A, LRRC15, H2BC11, GRWD1, BRD2, H3C2,
PRKACB, S100A11, DDX19A, ANXA2, CLIC1, KRT82, UBB, ITGB1, ITPK1, GIGYF1, PPL, RIF1, NXF1, TUBB4B, TRIM25, SLC7A5, CORO7, PSMC1, NIBAN2, CBS, TUBGCP2, NOP2, SERPINB3, MLKL, GTF3C3,
UTP14A, FANCD2, NF1, CSTF3, CHP1, SEPTIN11, ACIN1, MTDH, ELMO1, COPS4, CKB, SEC24B, MRPS11, CCNT1, AMPD1, TUBA1C, PCNA, VASN, SEC23A, TTN, SMARCA4, SEC24C, ANPEP, PURA, RBM34,
TKT, ALDH3A2, TYMS, RPL31, CANX, ERLIN1, VSNL1, SUMO1, ELP1, TARS1, KRT31, RACK1, FDFT1, GSTK1, CWC15, STOM, CDC23, STXBP2, RCN1, SRRT, NDUFA13, NQO1, ARPC5, BEND5, IGF2BP3,
ACAA1, TSPAN8, RASSF5, NAA15, PSMC2, ELMO2, CTNNA1, NME1, PFN1, RPL21, KTN1, ACSL4, CALR, STBD1, GLO1, EFHD2, HAX1, HSPA5, HNRNPC, VPS51, GABARAPL1, COX6C, AFDN, PPP2R2D, TOMM70,
RPL26, MARCKSL1, DHX9, WDR33, SEC61A1, ROCK2, MED27, ENAH, F8, PHF5A, DDX20, FLNC, PAWR, NCLN, HTRA1, STARD10, PFKM, ACTR1A, RPS11, CTSH, ATP1A3, SQOR, ORC2, CAPZB, HSP90B1,
EIF4A2, MAPK6, DAGLB, HDAC2, GNB2, STXBP3, RPS2, DPF2, RAB11B, CSTB, IDH1, ATG16L1, PEF1, PARVB, RPN1, PRPF8, RIOK1, RBBP6, LMNB1, IQGAP2, PLK1, HSPA1B, RPL35A, EXOC3, KRAS,
ETFA, STAB1, KLC4, SLC3A2, MIF, H1-5, ATP2A1, DNM2, CCNA2, CLPX, OPLAH, AGFG1, SLC37A4, THRAP3, HSP90AB1, ACTN3, MRPL43, GSN, TBC1D15, PABPC1, NOLC1, NUP93, CDC5L, G6PD, PFDN1,
ARF5, MTPN, FLOT2, YWHAB, SFI1, STRAP, KRT1, SLC25A18, PIAS4, INPP4B, RPL38, OLA1, RBM14, LIMA1, LGALS4, YTHDF2, NDUFS7, COMT, KEAP1, DPYSL2, CS, CPNE3, NOP56, AZGP1, HDLBP,
MAP7D1, PDCD5, SUMO4, TUBA3C, STX3, SNRNP200, HSD17B10, FOLR1, RABL6, PELP1, IPO8, GTF2I, BPNT1, TNFRSF1B, ACTR2, RBM17, CHD4, RARS1, TSG101, GMPS, GANAB, HNRNPAB, HNRNPM, TRMT1L, POGZ,
TTK, PCBD1, RPTN, HTATSF1, GPS2, GALK1, CYB5R3, AGPS, MYO15B, YARS1, M6PR, PDXK, INTS6, DCAF8, NUP153, PSMD14, DHX15, TMEM33, UBE3C, CTSA, SSRP1, EXOSC3, VCAM1, MCM7, ACTG1,
CORO1B, CDC27, RPL7, MED24, RAVER1, CLN3, LRRC59, TTC1, ALG1, S100A8, STUB1, MPP2, GART, UNC45A, PRPS2, BUB3, UBE2Q1, RPL24, PFDN5, HNRNPR, PRKDC, GFM1, KRT7, RPS15, SLC25A10,
SMG1, CLGN, PSTPIP2, RAB5C, GTF3C2, RPL18, EDC4, RPL27, ATP6V1E1, S100A6, BMI1, ACTN2, ATP2B2, RPS9, DOCK2, WDR36, MTAP, USP10, CBX3, SNRPB, LUZP1, SLC25A4, KRT16, SYNCRIP, PAIP2,
PNKD, BROX, SDHA, RAP2B, NDUFS1, PSMC4, NDUFAF4, KRT13, HLA-B, HUWE1, RPS23, MTX1, VSIG8, SEH1L, PEBP1, RPL5, HLA-H, TANC2, ACO2, METTL13, C18orf32, GNA14, EIF3I, ADD3, UFL1,
UXT, KRT6A, PLCD3, PSMD9, SNRPF, CLPB, FOXK1, GYS1, ATG4B, AP2A2, SRPX, MAP1B, NOC3L, DOCK8, KHDRBS1, MARK2, SEPTIN9, COPS5, SUCLA2, EIF3H, RFX1, CIRBP, EIF4E, GRB2, SPTBN1,
NUP188, OSBP, COPE, STAG1, RAB8A, ARL2, RPL32, IGKV1-5, HPRT1, HNRNPF, RAB2A, ILKAP, CNOT9, RPLP0, RBM39, TFG, GM2A, NUF2, SRSF7, DNAJC11, ARGLU1, KIF5B, EXOSC6, VPS26A, ATP5PB,
CDC20, IPO7, PLOD3, HYOU1, GFPT2, FLNB, ARFIP1, QKI, ATP2A3, SLC25A1, NELFB, NAP1L4, CLCC1, TRAFD1, MYH10, MYBBP1A, FYTTD1, EIF4G3, HSPA12A, PSMB6, CASP3, ANXA8L1, CBR1, JUP, ACTC1,
HNRNPA1L2, SNRPA1, PRKCI, SAFB, YWHAG, MED20, SDCBP, ATP6V1A, CCDC124, STX4, S100A9, CYCS, ISG15, TJP1, HECTD1, DNM3, DHRS7, NIF3L1, AP1B1, STK24, ALDOA, EPB41L3, ERH, EIF4G1, SRP9,
SDHB, HAUS7, RNF2, CDKN1B, APOBEC3C, DUT, SDF4, LMBR1, WNK1, EHD1, HSPA8, TIMM10, ALDH1L2, SCAMP3, PSMB3, RPS3A, APEH, TMED9, HM13, CRBN, SART1, RPS6KB2, MATR3, CLTC, ALDOC,
NPM1, TRAP1, KCNH2, DLD, LETM1, ACSM3, CSNK2A1, MED16, SAR1A, HBA2, APOBEC3B, SERPINH1, KRT2, ATL3, ICAM1, EIF3B, DAP3, RPS21, NDUFV2, UGDH, IRS4, ZNF638, RFX5, RPL11, ITGA6,
RPS6, CCT2, ALYREF, AP3D1, MRTO4, LAP3, SCAP, NBN, MRPS22, TOR1AIP1, LYPLA1, KCTD12, CDK1, PRDX3, WRNIP1, CYB5B, PPP1CB, CAPN1, IRGQ, SIPA1, RBBP7, SSR1, PYCR2, TUBGCP4, UBE2M,
GNAI3, HEBP2, NPEPPS, UBA5, EEF1A2, CLIC5, PALM2AKAP2, NCAPH, NDUFA9, EIF4H, RAB1B, ARHGAP4, SSR4, COX4I1, GPC6, URI1, DPCD, MYO1C, LPCAT2, KRT10, MED12, CYP4Z2P, ARHGAP1, PLAA, PLEC,
NSUN2, NCSTN, EIF3L, KARS1, ATP5F1D, ALDH18A1, SUMO2, PLIN3, PWP1, DHRS7B, SPECC1, RBBP4, STXBP5, RPL10, HNRNPA2B1, LARP1, LRRC47, PRKCB, UMPS, DYNC1I2, RPS28, HSP90AB4P, RPS18, PTGES2, H2BC21,
COPS7B, RAB14, CHTOP, RPL6, MAPRE2, ELOB, PRPF4, EIF2B4, BCL2L2-PABPN1, ST13P4, RBM12B, UBA52, NR2F6, MROH1, ARHGEF1, ACP1, DAD1, TM9SF2, EEF1A1, RAB7A, RBM10, MGST3, CYRIA, YWHAZ, TUBB8,
ANK2, ARPC3, PAK1, VAPA, NUP205, SERPINB1, ANXA5, NADSYN1, NOM1, PUS1, RBM7, MAPK1, LDLRAP1, STAT3, DOCK7, PDCD6, DLAT, ANAPC7, PFDN2, CPSF3, CIZ1, SON, COPS2, UBE2S, DDX1,
MAGED2, PDHA1, TPD52L2, APOE, SEC24A, RPN2, EIF2AK2, PRPF6, ARHGAP8, GTF3C4, MYCBP2, TPM3, ERGIC3, FAM91A1, GSPT1, H1-10, ECT2, IGHM, MED26, FCSK, DDX41, PARP4, SNX2, MDN1, LAMP1,
AXIN1, IGF2R, RPS25, C11ORF48, SYNE1, FAM186B, FLG2, CYFIP2, SRSF11, CARM1, SRPK1, RPL23, ALDH2, RANBP6, LARS1, GOLGA7, EIF3D, PIKFYVE, MEMO1, DAPK3, ELF2, CHCHD6, MORF4L2, RPL13A, EMD,
IRAK1, LGALS3BP, CHERP, SEPTIN7, DSTN, CLIC2, ATP2A2, SHMT1, DNAAF5, RDH13, CD2AP, TSLIG3A, PPP2CB, SUN2, MINPP1, PPM1D, FHOD1, NUP210, RAP1B, DDX47, ILF3, DPM1, TMEM161A, KANK2, XPO1,
TXN, TALDO1, RPL27A, TUT4, YY1, HSPA9, PGM2, SNRPC, H2AZ2, STK3, RPA1, PPA2, DBN1, LMO7, DHX29, PDS5A, PPP3CB, ACSL1, SRP68, EPS15L1, NUDT21, ASPH, ASNS, CBL, PGRMC1,
TNPO3, CHD8, KNL1, PRKD1, PFN2, NCAPD2, RPS16, VAV2, PAGE1, DHX30, PHB2, GTF3C1, RPS20, MRPS6, SMARCB1, SSBP1, ATP6V1H, GGH, COASY, HNRNPU, PSMA7, DIMT1, GDI2, SLC25A5, CES2,
PPP6C, TP53I3, SF3B3, NIPSNAP2, ATG3, DDX42, RANBP9, DCAF15, APRT, SMC1A, TUBB2B, PFKFB2, STON2, NEK1, CYP2C8, SPRR2E, AP2B1, HSP90AB2P, U2AF2, NUDT4, RCC1, ATP4A, RAI14, SRPRA, SLIRP,
PRDX1, SMARCA2, ACOT13, STIP1, U2SURP, PPFIA1, STOML2, DDX5, TRIM41, HLA-A, DUSP23, CHEK1, PRDX6, BZW2, PDZD8, UPF2, HBG2, CNOT1, RPSA, LTN1, HSPA4L, AQR, BCAP31, SERPINB6, UCK2,
EEF1D, LASP1, PSMG1, ACSL5, DTL, HARS1, EPB41, CA2, DTYMK, NRG1, KLHDC2, SRSF9, TMPO, WIZ, BRIX1, ACTA1, ATP5MF, HNRNPA0, PI4KA, NDUFS3, NCAPG, HNRNPH3, TTBK2, ARF4, SNRPA,
CHMP2A, HNRNPA3, DDX46, VAV3, SPTLC1, CPT1A, GSTP1, TUBA3E, XPOT, KRT5, AHSA1, MACROH2A1, ZNHIT2, LAS1L, PHLDB1, DRG1, ERCC6L, RBM15B, PUF60, MED8, SEC61B, GAR1, CSNK2B, RPL22, SSR3,
NUDC, MED17, CALML5, RFC5, ORC3, MAGEE2, TRUB1, MACROD1, CCNO, ECPAS, GPA33, DNMT1, CNOT3, RRP1, TOX4, EXOC7, AGO2, RPLP1, GNB1L, NIPBL, PAK4, MYL6B, TMOD2, PKM, PICALM,
GNPAT, AGO3, KANSL1, DMAP1, LRRC40, NSMAF, RPS3, WDR62, YTHDC2, GALE, GARS1, CORO1C, ANP32B, ZNF207, AGO1, CLTA, UBN1, SNRPD1, ALAD, ZW10, LTV1, SPTLC2, CAND1, DHX36, ALB,
ITGA5, CUL2, RPS15A, NCOR2, TUBB, DDX18, ALDH9A1, PRPF19, ANXA6, SUPT16H, GOLGB1, GTPBP4, RPS5, RANGAP1, NEDD4, TIMM44, CARS1, ATM, BRD4, CSTF1, RBM15, ANKFY1, LCP1, CD9, PSMD11,
PES1, ETF1, STT3B, EIF3A, ABHD12, CKAP4, KRT27, THOC1, SMN2, PPP1CC, SEC31B, RPS14, TKFC, HNRNPK, EIF4A1, MYO6, DDX3X, DENND3, INTS13, CNOT12, TPX2, DYNC1LI2, RPS10, PRPF40A, MCM6,
TMEM109, RPS13, CPSF2, RBM3, ATP2B4, SOS1, CAMK2D, AP2M1, NBR1, UBE2L3, PSMD1, CKAP5, VPS36, DNM1L, PRXL2A, LDHB, RIGI, DNAJB12, ARL8A, GCN1, MAP1S, CARD9, GYG1, FIG4, TAOK2,
ELOC, PUM1, ABLIM3, ADK, NACA4P, SMC3, VCP, SNU13, SLC25A11, AURKB, PSMD6, TUBB6, RAD21, SKP2, SUGT1, NUMA1, PPP3CA, IQSEC1, SNRPD2, PSMB1, TMOD3, IKBKB, UACA, TLN1, EXOC1,
MYO1A, PSMD2, ANXA1, DSC2, DDX23, RPL13, TRIM29, SPECC1L, LBR, IMPDH2, FAF1, AKR1C1, ACTL6A, MLF2, STAG2, ADAMTSL4, EIF4A3, CTNND1, B3GAT3, PSMA2, DHCR24, NDUFS2, PKMYT1, CTTN, ZWILCH,
ADNP, UBD, OTUB1, ATP5MK, CDK3, GSDME, GOT2, KNTC1, XRCC6, SMARCA5, DOK7, NME2, FERMT1, PSMB5, PABPN1, CNOT10, EWSR1, H2BC13, OXSR1, APMAP, CDC25C, PTRH2, COPB1, FOXK2, TMX1,
ZYX, UBC, STRBP, DDB2, VBP1, PKP3, SEPTIN2, ZC3HC1, TTLL12, ZCCHC8, KPNA2, SETD3, FIP1L1, YLPM1, IKBKG, ETHE1, KRT3, SF3B2, RPL29, GNE, PRKAR2A, TIMM50, ARHGDIB, PABPC4, FANCI,
CAT, OAT, CBLB, MAD2L1, RAB21, TOP1, SLC16A1, SLC25A3, FUS, SUPT5H, CCT5, SIN3A, PPP2R5C, UBAP2L, MED13, LGALS7B, HADHA, MYL12A, RCN2, BMP2K, GNAI2, HDAC1, PPP1CA, ITGB4, HSPA6,
ITGB2, CDK19, HSPBP1, CALM1, ATR, DYNC1H1, PLA2G4A, EIF4G2, RAB33B, PAICS, PRDX4, SLC1A5, PRKAG1, PRKCD, TPR, RAB11A, MLH1, BSG, GNAS, PGK1, KRT75, VARS1, SSUH2, KRT71, WDR11,
ZBTB7C, EXOSC9, PLRG1, POTEE, SPTAN1, RTCB, ATP5MG, TENM3, ATP1A1, NAPA, S100A7, KRT33B, GEMIN6, GNB4, INTS8, ATIC, TFAM, TRIM21, FEN1, TMC1, TRIP12, DCAF10, USP19, MON2, BAG2,
KRT19, PPID, RALY, DDX6, MYH11, HNRNPDL, CPS1, PIP, COPG2, TFRC, ACTA2, UBL4A, DIAPH3, THOC2, NAPG, NR2C2, HNRNPH1, TTI1, SRSF10, EPN1, NTPCR, PPP2R2A, RSL1D1, DDX19B, IFT54,
CHD3, CAP1, PSMA3, TAF12, COLGALT1, VASP, ACAD9, PABPC3, MTA2, GMDS, RALB, TPI1, AAK1, PDIA3, LRBA, HELLS, GNA12, PRPF3, CHCHD3, ELAVL1, CCAR1, SEC22B, CIP2A, TOP2A, RPLP2,
MSH2, TRA2A, ZNFX1, TBCD, DCAF11, OGDHL, SF3B4, CTNNB1, RPL8, ARPC1A, SF3A3, CFL1, H3-4, BTAF1, NACA, CYP51A1, TUBB4A, PPP1R9B, ITPR3, CPSF7, PTPN1, NEK9, EIF2S1, PFDN6, ERLIN2,
TEX10, HSP90AA2P, PUM2, KIF4A, RNPS1, DHX8, CTSD, KRT4, ARAP1, EEF1B2, TAGLN2, CYTH3, TAF15, PSMA1, USP39, ARFGEF2, WDR5, RPL19, CYRIB, RPL12, KRT77, H1-4, MRE11, COG4, MAP2K3,
TUBGCP3, TNPO1, SERPINB2, MAP2K7, FLII, ACSL3, HNRNPUL2, EIF3F, UNC80, NCKAP1L, DDX39A, CSE1L, SNRPB2, SVIL, PCNT, RAD18, DOK1, GSTM1, HSPA1L, PSMA5, RTRAF, SHROOM3, RFT1, NAP1L1, TNPO2,
SF3A2, PSMB2, ACTG2, C1QBP, AKAP8L, CACYBP, IGHG1, GOLGA2, PIK3R4, CKS1B, DSG4, ESD, TBC1D4, ARF3, ERAL1, GULP1, LMNA, RFC2, CSNK2A2, TRIM28, TBL1XR1, BAG6, NSUN5, CPT2, UQCRC2,
RHOB, PSMA4, RPS6KA4, KRT85, RFC1, SKP1, CELF2, POLR2E, PCBP1, PDLIM7, SYK, LETM2, CDK4, STMN1, CDC73, SRI, MAP7, API5, EPB41L2, CDK9, HLA-C, TK1, KRT6B, FLOT1, CNDP2,
RPL35, GAPDH, ATP6V1B2, GNAO1, ZC3H15, IPO5, ATP2B3, ACTN1, NSF, CUL4B, HEATR1, EPDR1, POLDIP2, EEF1G, IQGAP3, CUL5, STK4, DHX16, PSPC1, CAD, MYL12B, DCPH1, PTBP3, SAR1B, RPA2,
HMGB2, NUP37, VCL, DOCK5, PRDX2, PGAM2, ATAD3B, MCCC2, MYO18A, COMMD5, CDK12, SRSF5, LRPPRC, SERPINB13, LLGL2, HNRNPH2, ACTN4, AP3B1, ACSS2, SEC31A, CCT6A, NCOR1, DNAJA1, OTULINL, OPA1,
EEFSEC, ATG7, MLLT11, EIF3G, ARG1, KIF27, RBMX, PFKL, CASP10, MISP, HSD17B4, NRDC, PSMD13, TNRC6B, EXOSC10, NME2P1, SLC25A12, AP2A1, THOC6, TWF1, MOGS, PDCD6IP, USO1, SNAPIN, AMBRA1,
COPS3, USP24, ARFGEF1, TIAL1, UBE2C, PSME3, CLPTM1, AHCY, FNTB, XRN2, DNAJC10, ATXN2L, CHMP2B, MED4, MAP2K2, DGAT2L7P, SRP54, ARPC2, EXOC4, SPRR2B, UCHL5, HSPA4, RANBP1, POLR3D, GFAP,
DST, RBM4B, MRPS34, SARNP, DNAJC7, DOCK1, BZW1, NEDD8, PHB1, SAP18, DNAJB1, HSP90AA1, MAP2K4, AAMP, TUBAL3, NASP, SV2A, PGRMC2, KHSRP, DDX24, SCAF8, SEC63, KRT14, SRRM1, UBQLN1,
NUP155, MX1, EGFR, HIC2, COX17, PGAM5, MVP, INTS12, KRTCAP2, NAA38, ANAPC1, SSB, FNTA, SFXN3, VPS33B, MED25, LDHA, DLST, SUPV3L1, RAC2, MAPK3, VDAC2, LUC7L2, TMED2, EPCAM,
EIF5B, SNW1, ACTB, SNRNP40, CD59, G3BP2, UBQLN2, MAPK8, UTP18, CSK, VTN, DNAJC13, SMARCD1, ITGA4, KIF21A, QPCT, GLMN, CDIPT, RSU1, TRIM45, MCM4, PRPH, HNRNPA1, PSMC6, FTO,
PMVK, KRT80, HIRA, RAD23B, AKR7A2, QARS, NUDT1, IFRD1, COPA, FLG, MAPRE1, CUL9, RNF17, UBE2O, RCOR1, SCCPDH, PARP1, ATAD3A, CHI3L1, WDR18, SRSF1, RACGAP1, NSDHL, AFG2A, NCBP1,
RAB1A, APEX1, TPM2, MDH2, NIPSNAP1, GPS1, IGF2BP2, MBD3, LENG9, PELO, PPP2R1A, PRPS1, XPO5, SNRNP27, EPS8L2, TGM3, RNH1, SPRR2A, CCDC22, H2AC19, G3BP1, XPO6, EIF2S2, H4C6, STAT2,
YWHAQ, SELENBP1, RPS6KA3, BUB1, DIDO1, CCT3, ATP5F1A, FAF2, HSP90AA4P, AK2, DECR1, RHEB, PTPN9, ATP1A2, VIM, DNAJA2, TPD52, RPL4, TGM1, SURF4, SNAP23, PDIA6, CERS1, VAMP8, PTBP1,
TUBA1B, RBM45, TMED10, IPO4, CDH1, DNAJA4, SRSF2, DCD, SGPL1, CCT7, EXOC2, SH3GL2, SERPINB8, ESYT2, BRD7, TTC39B, XPNPEP3, ATP5PF, HACD3, MARCKS, CKS2, MACF1, FBXO6, RAB10, GNAL,
CAPZA2, TTC9C, GPAT4, TAF5L, CUL1, NUP107, IDH2, TUBG1, EIF3E, SND1, HNRNPL, SCFD1, POLD1, F7, DNAAF10, NDUFA2, TBC1D2B, YWHAE, XRCC4, ARL8B, SCYL1, LSM12, NONO, ATP5PD, RAD23A,
H2AC4, EPRS1, SF1, USP15, ATG4A, RRAS, HDHD5, SCIN, SERBP1, RPL3, TMEM160, XPO7, SQSTM1, GLRX3, MELK, UPF1, PLS3, NUP88, ACLY, NCOA7, PACS1, ITSN2, XPO4, VAC14, CHMP4B,
COPZ1, WAPL, CCNC, NHERF1, KIDINS220, CAPZA1, UBR4, ENO1, KIF24, NCKAP1, VDAC3, GOT1, SRP19, HSPA7, RPL34, AGL, DHCR7, GDI1, RPL36, RING1, ITSN1, RPL10L, MTHFD1, RASSF1, AGPAT5,
MTA3, PCYOX1, ATP1A4, HIP1R, DCAF16, RPS4X, IDE, MAP3K3, RAB6A, KRT35, CAPNS1, ESYT1, MDC1, VPS28, AFG2B, RXRB, SNAPC4, DYNC1LI1, RPL15, HBG1, AGR2, ATP5PO, GNA13, FAR1, KIF11,
DTD1, PIN1, PNN, KIF2C, MAP1A, TAOK1, CDC37, LYAR, NELFCD, IPO9, PKP1, SRRM2, ARRB1, MPP1, PSMD3, GLUD1, TUBB3, SNRNP70, CAPG, TNS2, KYNU, PYGL, DNAJC9, PPP2CA, MSN,
MAD1L1, GP1BB, CLTB, SF3B1, NAT10, BLM, MRPS28, PPT1, DCAF4, KTI12, MYH14, BAX, NLRX1, OSBPL8, TPM1, CNOT11, RAB35, PFKP, MYO1E, MYH9, RRM1, AUP1, POLR2H, ZNG1F, TSR2,
MCM3, LGMN, VAMP3, RNF32-DT, UBE2NL, B3GNT1, RFC3, RNF130, AAR2, RAN, CCT4, CFL2, BABAM2, ADD1, COX5A, EIF3C, RTN4, PTPN11, MED13L, AFG3L2, TOMM34, ABCF3, HNRNPCL1, PRP4K, GABARAPL2,
CNN2, PIH1D1, PRMT5, COPS8, YAE1, RBM4, SRPRB, CUL4A, H2BC12L, APP, PDIA4, ALDH1B1, IST1, CLTCL1, C11orf68, EBNA1BP2, RPS24, MEPCE, P4HB, XRCC5, ATP1B3, CCNB2, SAFB2, KRT6C, GATAD2A,
CCDC85C, GRK2, MED29, SLC25A24, PIK3R2, HSPE1, NOMO1, CSTA, ECH1, COPG1, PTOV1, H1-2, PSMC5, MYL4, CEPT1, RALA, TPP1, SLC25A13, PDAP1, RANBP2, CHCHD4, DDX39B, KIF5C, GUCY2F, RPS19,
GPI, CYC1, FASN, CDC16, ATP5F1B, SMC2, VPS35, ILF2, RPS8, CLPP, CDK17, RDH11, ANKHD1, SMARCAD1, FSCN1, RAB11FIP5, ARF1, SMU1, LYPLAL1, RAB39A, CAPRIN1, DCAF12, PRCC, PLOD1, POLR3E,
HDAC5, ASAH1, HNRNPD, LANCL1, AKT1, FERMT3, RPS17, CDK5, USP7, PLEK2, YBX1, TRPC4AP, ERCC1, ACTR3, LSM3, EHD4, IK, FN1, STRN3, GTF2B, PPIL1, SRP14, HSPD1, ACAT1, ACTBL2,
GSTO1, DDOST, PTPN23, TYMP, MSH6, ABLIM1, CHD1L, PDCD10, HMGB1, IGHG2, RAB15, ACADVL, SHOC2, TUFM, NFKB1, PCBP2, DCTN1, IDI1, NECAP2, PPP2R1B, GTPBP1, RPS6KA1, THAP1, KIFBP, GDPD1,
MED12L, EFTUD2, SYNGR1, IKBIP, DAZAP1, RPS27, HSPG2, PYGB, WDR77, ITGAV, MBNL1, LRWD1, EMG1, PRMT1, CCT8, GNB3, KRT78, GSK3B, SRSF3, WEE1, FBLN1, GMFB, MYL6, NOMO3, ANKRD17,
TARDBP, RCC2, SEC23B, PRPF38B, FYCO1, HIP1, WDR1, YME1L1, SACM1L, MED23, RAP2C, PGAM1, SNX12, UBA7, PKN2, AURKA, KLC1, IQGAP1, RBBP5, POLR2A, NFKB2, ARPC4, ANAPC4, ESPL1, MORF4L1,
CPSF6, LGALS3, PLLP, VTA1, PPP5C, NDUFA8, MAT2A, FIS1, SNX3, RRAS2, COPS7A, PSMA6, CSDE1, SET, NIBAN1, FBL, MAP1LC3B, TCP1, SREK1, ACACA, MMP2, RNPEP, GFPT1, EPHX1, PSMD12,
PPA1, SNRPD3, SNUPN, SFN, VAT1, RAB4A, YES1, EIF3K, MDM2, NDUFA5, SYMPK, LIN7A, RUVBL1, BCLAF1, SFXN1, ATP5ME, ADAP1, NR2F2, TMEM205, RPL23A, ACADM, RPS7, POLR1C, AP3S1, AHNAK,
CYTH1, CPNE1, IQCB1, SPAG5, FBXO25, CUL3, SMAP2, LPCAT1, MPRIP, HMGA1, TIMM23, CTPS1, SCFD2, PRPF39, PDHB, PAXIP1, CARD10, PSMG2, KMT2D, NUCLEOLIN, ANXA4, YBX3, MYO1B, HSD17B12, ANXA7,
RCBTB1, VPS45, FLCN, ARCN1, ACOT8, CYFIP1, SETX, CLP1, LRRC1, CDSN, SERPINB5, RAE1, AIMP2, UBE2N, POLR2C, OGDH, EIF5A2, ANP32A, MCM2, DAB2, CLN5, TECR, PRKCA, GNAT3, LYPLA2,
DDX21, DCTN2, NFIC, DNM1, TNFAIP2, WBP2, EZH2, MOV10, GEMIN4, MTHFD1L, GABARAP, CYTH2, CDK2, DEPDC7, SMARCE1, PIP4K2C, RBM22, PTK2B, ARL1, TRRAP, AARS1, RBMXL2, POLE, UBXN1, FAR2,
PAFAH1B2, GID8, SENP3, SMCHD1, EPPK1, TAF9, LRRC8C, ANLN, BABAM1, RFC4, MYO3B, PTGES3, RPL18A, ABCD1, YWHAH, ARID1A, KYAT3, LGALS1, TCERG1, PCK2, GNB1, TUBB2A, APBB1IP, CLINT1, MCM5,
RUVBL2, SERPINB4, KBTBD6, RPS27A, ANXA11, PDLIM5, FERMT2, HBS1L, EZR, SUZ12, ERCC8, KRT17, SCYL2, SGTA, ABCF1, ATRX, RBM12, ACBD5, BCKDHA, SH3BP1, PPP1R12A, MED15, CDKN1C, SMARCC2, ATP6V1G2,
RPL28
